DLG5
Homo sapiens, miEAA, NPInter mature

microRNAs (80):
- hsa-miR-519a-3p
- hsa-miR-1207-3p
- hsa-miR-570-3p
- hsa-miR-211-5p
- hsa-miR-26b-3p
- hsa-miR-223-3p
- hsa-miR-30d-3p
- hsa-miR-1224-3p
- hsa-miR-563
- hsa-miR-30a-3p
- hsa-miR-499a-3p
- hsa-miR-202-3p
- hsa-miR-4644
- hsa-miR-1179
- hsa-miR-135a-5p
- hsa-miR-217-5p
- hsa-miR-33a-3p
- hsa-miR-30e-3p
- hsa-miR-3173-3p
- hsa-miR-154-3p
- hsa-miR-107
- hsa-miR-130b-3p
- hsa-miR-2117
- hsa-miR-589-3p
- hsa-miR-548d-3p
- hsa-miR-216a-3p
- hsa-miR-802
- hsa-miR-31-3p
- hsa-miR-623
- hsa-miR-1245a
- hsa-miR-204-5p
- hsa-miR-301a-3p
- hsa-miR-26a-2-3p
- hsa-miR-501-3p
- hsa-miR-30c-1-3p
- hsa-miR-1538
- hsa-miR-196a-3p
- hsa-miR-3128
- hsa-miR-520f-3p
- hsa-miR-497-3p
- hsa-miR-3074-3p
- hsa-miR-4287
- hsa-miR-19a-3p
- hsa-miR-593-3p
- hsa-miR-548x-3p
- hsa-miR-3157-5p
- hsa-miR-892a
- hsa-miR-664a-3p
- hsa-miR-188-3p
- hsa-miR-384
- hsa-miR-519b-3p
- hsa-miR-19b-1-5p
- hsa-miR-1197
- hsa-miR-3118
- hsa-miR-454-3p
- hsa-miR-4465
- hsa-miR-103a-2-5p
- hsa-miR-330-3p
- hsa-miR-134-5p
- hsa-miR-4318
- hsa-miR-1183
- hsa-miR-30b-3p
- hsa-miR-301b-3p
- hsa-miR-4310
- hsa-miR-130a-3p
- hsa-miR-2276-3p
- hsa-miR-3177-3p
- hsa-miR-21-3p
- hsa-miR-6866-3p
- hsa-miR-3666
- hsa-miR-3169
- hsa-miR-1914-3p
- hsa-miR-1297
- hsa-miR-519c-3p
- hsa-miR-759
- hsa-miR-380-3p
- hsa-miR-135b-3p
- hsa-miR-141-3p
- hsa-miR-33b-3p
- hsa-miR-4295
